# pho (pleiohomeotic)

Organism: Drosophila melanogaster
Source: TFLink, small-scale evidence

Targets (2):
- inv (invected): chromatin immunoprecipitation assay,electrophoretic mobility shift assay [GTRD,REDfly]; PMID 20965965, 19948883, 27924024
- Ubx (Ultrabithorax): DNase I footprinting,chromatin immunoprecipitation assay,inferred by curator [GTRD,ORegAnno,REDfly]; PMID 10433918, 26578589, 20965965, 27924024, 12853632
